GO term: water transport
Species: Mus musculus
Database: Gene Ontology annotations
Description: The directed movement of water (H2O) into, out of or within a cell, or between cells, by means of some agent such as a transporter or pore.
Identifier: GO:0006833
Parent terms: is a fluid transport
Child terms with annotated genes: renal water transport (13); transepithelial water transport (5)
Aspect: biological process
Evidence codes: IBA biological aspect of ancestor; IDA direct assay; IEA electronic annotation; IGI genetic interaction; IMP mutant phenotype; ISO sequence orthology; ISS sequence or structural similarity; TAS traceable author statement

Genes annotated directly (18):
- Mip (major intrinsic protein of lens fiber): acts upstream of or within, IMP PMID:11773604 | involved in, ISS; IBA; ISO; IEA
- Aqp3 (aquaporin 3): acts upstream of or within, TAS PMID:11066060; IMP (occurs in epithelial cell; occurs in nasopharynx epithelium) PMID:11382807; IMP (occurs in conjunctival sac) PMID:15557451; IMP (occurs in metanephros) PMID:16525162 | involved in, IDA PMID:17429015; IBA; ISO; IEA
- Aqp9 (aquaporin 9): acts upstream of or within, TAS PMID:11076855 | involved in, ISS; IBA; ISO; IEA
- Cftr (CF transmembrane conductance regulator): involved in, IBA; ISO
- Aqp2 (aquaporin 2): acts upstream of or within, IDA PMID:10191086 | involved in, IBA; ISO; IEA
- Aqp11 (aquaporin 11): acts upstream of or within, IDA PMID:17178102 | involved in, IEA; ISO
- Upk3a (uroplakin 3A): acts upstream of or within, IMP (occurs in urethra epithelium) PMID:12388410 | involved in, IBA
- Aqp1 (aquaporin 1): acts upstream of or within, IMP (occurs in lung vascular element) PMID:10021464; IMP (occurs in blood vessel endothelial cell; occurs in lung vascular element) PMID:10613915; IMP (occurs in blood vessel endothelial cell; occurs in capillary endothelium) PMID:10613915; IMP (occurs in outer renal medulla vasa recta) PMID:10642600; 11 more | involved in, ISO; IEA
- Slc4a11 (solute carrier family 4, sodium bicarbonate transporter-like, member 11): involved in, IEA
- Aqp8 (aquaporin 8): acts upstream of or within, IMP (occurs in testis) PMID:15647389 | involved in, IDA PMID:15948717; IMP PMID:16624991; IDA PMID:9388476; IBA; 1 more
- Aqp12 (aquaporin 12): involved in, IEA
- Large1 (LARGE xylosyl- and glucuronyltransferase 1): acts upstream of or within, IMP PMID:17803675
- Aqp4 (aquaporin 4): acts upstream of or within, IMP (occurs in epithelial cell of lung; occurs in left lung bronchiole) PMID:10613915; IMP (occurs in epithelial cell of lung; occurs in left lung terminal bronchiole) PMID:10613915; IMP (occurs in epithelial cell of lung; occurs in right lung respiratory bronchiole) PMID:10613915; IMP (occurs in epithelial cell of lung; occurs in right lung terminal bronchiole) PMID:10613915; 1 more | involved in, IDA PMID:18286643; IBA; ISO
- Mylk2 (myosin, light polypeptide kinase 2, skeletal muscle): involved in, ISO
- Aqp6 (aquaporin 6): acts upstream of or within, TAS PMID:11066060 | involved in, IEA
- Aqp7 (aquaporin 7): acts upstream of or within, TAS PMID:11066060 | involved in, ISS; IBA; ISO
- Slc14a1 (solute carrier family 14 (urea transporter), member 1): acts upstream of or within, IDA PMID:11792714; IGI with Aqp1 (occurs in erythrocyte) PMID:12133842
- Aqp5 (aquaporin 5): acts upstream of or within, TAS PMID:11066060; IMP (occurs in cornea epithelium) PMID:15557451 | involved in, ISS; IBA; IEA; ISO

Shown not to apply (1):
- Pdpn (podoplanin): acts upstream of or within, IDA PMID:9651190

Further genes annotated to more specific terms (9):
- Sctr (secretin receptor)
- Mllt6 (myeloid/lymphoid or mixed-lineage leukemia; translocated to, 6)
- Ctns (cystinosis, nephropathic)
- Pkp1 (plakophilin 1)
- Has2 (hyaluronan synthase 2)
- Slc5a1 (solute carrier family 5 (sodium/glucose cotransporter), member 1)
- Hyal2 (hyaluronoglucosaminidase 2)
- Avpr2 (arginine vasopressin receptor 2)
- Avp (arginine vasopressin)
